posterior signaling center of lymph gland primary lobe
Drosophila melanogaster, FlyBase phenotype annotations (phenotypic class, or the anatomical structure affected)

A cluster of specialized signaling cells at the posterior tip of the primary lobe of the larval lymph gland that serves as a niche that regulates the differentiation of prohemocytes into plasmatocytes, crystal cells and lamellocytes (Krzemien et al., 2007; Mandal et al., 2007). It arises from cells of the embryonic metathoracic segment and it can be distinguished as a distinct region of the lymph gland in the late embryo (Mandal et al., 2007).

Identifier: FBbt:00100310
Synonyms: posterior signaling center of anterior lymph gland pair; posterior signalling center of lymph gland primary lobe; PSC
Parent terms: is a portion of tissue; part of primary lobe of embryonic/larval lymph gland; part of larval metathoracic segment
Child terms with annotated genes: lymph gland posterior signaling center cell (1)

Genes whose perturbation gives this phenotype (1):
- C1GalTA (Core 1 Galactosyltransferase A): C1GalTA<EY13370> PMID:25779703
